Organism: Candida albicans SC5314
Source: Candida Genome Database phenotype annotations

Genes whose perturbation gives this phenotype (1):
- GSC1 (1,3-beta-glucan synthase): unspecified, homozygous diploid, classical genetics, multiple mutations examined, those affecting Ser645 cause greatest effect PMID:18955538; unspecified, heterozygous diploid, classical genetics, CAI4R1 is heterozygous for an unspecified mutant allele PMID:8757860; unspecified, unknown ploidy, classical genetics PMID:16048935; 2 more

Phenotype: resistance to chemicals: increased (Echinocandin B)
Parent terms: is a resistance to chemicals: increased
